# positive regulation of catabolic process

Organism: Sus scrofa
Source: Gene Ontology annotations
Aspect: biological process
Further genes annotated only to more specific terms: 312
Evidence codes: IEA electronic annotation

Any process that activates or increases the frequency, rate or extent of the chemical reactions and pathways resulting in the breakdown of substances.

Genes annotated directly: involved in, IEA (5):
ATG7 PRKAA1 PRKAA2 PRKN TRIM32

Identifier: GO:0009896
Synonyms: positive regulation of breakdown; positive regulation of catabolism; positive regulation of degradation; up regulation of catabolic process; up-regulation of catabolic process; upregulation of catabolic process
Parent terms: is a positive regulation of metabolic process; is a regulation of catabolic process
Regulates: positively regulates catabolic process
Child terms with annotated genes: positive regulation of mitochondrial RNA catabolic process (3); positive regulation of autophagy (103); positive regulation of nucleotide catabolic process (9); positive regulation of protein catabolic process (121); positive regulation of glycogen catabolic process (1); RNA destabilization (57); positive regulation of lipid catabolic process (15); positive regulation of mRNA catabolic process (64); positive regulation of ornithine catabolic process (1); positive regulation of hydrogen peroxide catabolic process (1); positive regulation of DNA catabolic process (2); positive regulation of glucose catabolic process to lactate via pyruvate (1); positive regulation of miRNA catabolic process (2); positive regulation of receptor catabolic process (6)
